Organism: Homo sapiens
Source: miEAA, GO Annotations indirect mature

microRNAs (178):
hsa-miR-199a-5p, hsa-miR-4319, hsa-miR-548at-5p, hsa-miR-30a-5p, hsa-miR-423-3p, hsa-miR-128-3p, hsa-miR-142-5p, hsa-miR-4762-3p, hsa-miR-23b-3p, hsa-miR-143-3p, hsa-miR-92a-3p, hsa-miR-8055, hsa-miR-34a-5p, hsa-miR-363-3p, hsa-miR-372-3p, hsa-miR-3163, hsa-miR-106a-5p, hsa-miR-124-3p, hsa-miR-20a-5p, hsa-miR-181b-2-3p, hsa-miR-4280, hsa-miR-193b-3p, hsa-miR-19a-3p, hsa-miR-125b-5p, hsa-miR-106b-5p,
hsa-miR-25-3p, hsa-miR-302e, hsa-miR-520c-3p, hsa-miR-375-3p, hsa-miR-125a-5p, hsa-miR-6801-3p, hsa-miR-767-3p, hsa-miR-7161-5p, hsa-miR-3065-5p, hsa-miR-330-5p, hsa-miR-520e-3p, hsa-miR-1296-5p, hsa-miR-196b-3p, hsa-miR-431-5p, hsa-miR-524-5p, hsa-miR-6807-5p, hsa-miR-3681-5p, hsa-miR-4463, hsa-miR-1226-3p, hsa-miR-302c-5p, hsa-miR-4282, hsa-miR-924, hsa-miR-6751-3p, hsa-miR-16-5p, hsa-miR-452-3p,
hsa-miR-485-5p, hsa-miR-590-3p, hsa-miR-3680-5p, hsa-miR-320a-3p, hsa-miR-6810-3p, hsa-miR-520b-3p, hsa-miR-541-5p, hsa-miR-1250-3p, hsa-miR-3652, hsa-miR-4452, hsa-miR-129-5p, hsa-miR-5586-3p, hsa-miR-6082, hsa-miR-4768-5p, hsa-miR-140-3p, hsa-miR-4477b, hsa-miR-6782-3p, hsa-miR-6515-3p, hsa-miR-330-3p, hsa-miR-302c-3p, hsa-miR-4516, hsa-miR-520a-3p, hsa-miR-3129-5p, hsa-miR-4526, hsa-miR-92b-3p,
hsa-miR-1180-5p, hsa-miR-3620-3p, hsa-miR-199b-3p, hsa-miR-99b-5p, hsa-miR-101-3p, hsa-miR-6511a-3p, hsa-miR-20b-5p, hsa-miR-1229-3p, hsa-miR-4644, hsa-miR-155-5p, hsa-miR-504-3p, hsa-miR-2276-5p, hsa-miR-6865-3p, hsa-miR-455-3p, hsa-miR-642a-5p, hsa-miR-6833-3p, hsa-miR-26b-5p, hsa-miR-302d-5p, hsa-miR-181b-3p, hsa-miR-1199-5p, hsa-miR-122-5p, hsa-miR-3672, hsa-miR-4306, hsa-miR-548ah-5p, hsa-miR-302b-3p,
hsa-miR-27b-5p, hsa-miR-5590-3p, hsa-miR-10a-5p, hsa-miR-3529-3p, hsa-let-7b-5p, hsa-miR-17-5p, hsa-miR-3675-3p, hsa-miR-6734-3p, hsa-miR-141-5p, hsa-miR-520d-3p, hsa-miR-3194-3p, hsa-miR-615-3p, hsa-miR-520d-5p, hsa-miR-153-5p, hsa-miR-888-3p, hsa-miR-10b-5p, hsa-miR-595, hsa-miR-4434, hsa-miR-199a-3p, hsa-miR-3135b, hsa-miR-4796-3p, hsa-miR-4303, hsa-miR-183-3p, hsa-miR-181b-5p, hsa-miR-93-5p,
hsa-miR-367-3p, hsa-miR-302a-3p, hsa-miR-2277-3p, hsa-miR-6511b-3p, hsa-miR-4536-3p, hsa-miR-5703, hsa-miR-7114-3p, hsa-miR-373-3p, hsa-miR-4531, hsa-miR-302d-3p, hsa-miR-484, hsa-miR-5007-5p, hsa-miR-548u, hsa-miR-646, hsa-miR-383-3p, hsa-miR-6849-5p, hsa-miR-2113, hsa-miR-5689, hsa-miR-4786-5p, hsa-miR-519d-3p, hsa-miR-6892-3p, hsa-miR-335-5p, hsa-miR-6862-3p, hsa-miR-3660, hsa-miR-4755-3p,
hsa-miR-3912-5p, hsa-miR-34b-3p, hsa-miR-185-5p, hsa-miR-32-5p, hsa-miR-769-5p, hsa-miR-8075, hsa-miR-526b-3p, hsa-miR-6873-3p, hsa-miR-149-5p, hsa-miR-1281, hsa-miR-30b-5p, hsa-miR-877-3p, hsa-miR-6784-3p, hsa-miR-3609, hsa-miR-218-5p, hsa-miR-6828-3p, hsa-miR-6864-3p, hsa-miR-98-5p, hsa-miR-331-3p, hsa-miR-512-3p, hsa-miR-5691, hsa-miR-6805-3p, hsa-miR-1304-3p, hsa-miR-4430, hsa-miR-19b-3p,
hsa-miR-561-3p, hsa-miR-302b-5p, hsa-miR-4420

microRNA set: fructose 6-phosphate metabolic process (GO:0006002)
